Organism: Homo sapiens
Source: ChEA3, ARCHS4 co-expression library
Content: the 300 genes whose expression follows the factor's most closely across public RNA-seq samples

Co-expressed genes (300):
MLLT11, GSTA4, NREP, FNBP1L, TUBA1A, STMN1, CXADR, SRP9, MORF4L1, SOX11, DPYSL2, SOX4, TTC3, PFN2, HNRNPL, DNM2, CCDC90B, MAP1B, WSB1, PPP6R1, ZC2HC1A, TMEM259, WNK3, UPF1, NBEA,
CALM2, U2AF2, CSRNP3, PRKCSH, RUNX1T1, BAG6, HDAC2, MARCHF6, ENAH, MINK1, DNAJA1, HNRNPUL1, UBE2V2, LRRC49, TLE5, RUFY3, NELFB, MRPL42, MOGS, TCEAL7, CBX5, RO60, ETNK1, TCF4, BEX1,
PKN1, EIF1B, MTA2, FBRS, SKP1, MAP2K2, FZD3, CDH2, AKT1, INPPL1, ZNF286A, HDGF, PTBP2, NLGN4X, ZNF286B, CRMP1, CSNK1G2, MSMO1, MAP2, PRPF19, CLUH, RUFY2, ATXN7L3, PRRC2A, ZNF292,
ABHD17A, CEP170, GNG2, ANKRD36, TUBB2B, TMSB15A, SF1, PBX2, FSD1L, INTS1, ANXA11, EIF4E, GNB2, SNRPN, YWHAQ, VBP1, TAOK2, NOP53, GET1, SNRNP70, GRK2, ZNF254, HSBP1, SDF4, SART1,
PIEZO1, SZRD1, SUMO2, DAZAP1, NOP9, CLASP2, TMEM35A, STK11, UBTF, PCNX3, GANAB, DCAF15, TMSB15B, NUCB1, NACC1, FXYD6, SSBP2, TRAF7, CSK, MAPK1IP1L, ZBTB7B, SF3A2, GRK6, BTF3L4, STRN4,
SBF1, MORF4L2, SCG3, PFN1, CORO1B, CAPNS1, GSTM2P1, H2ACP1, ANAPC2, EHBP1L1, EEF1D, JAKMIP2, REXO1, SMARCD2, ZNF708, RPL12, ERF, ZNF91, TRIM28, SUGT1, CTDNEP1, TLN1, CENPB, BLTP2, SUN2,
EIF4G1, GIGYF1, RAB1B, ISY1-RAB43, P4HB, RAB5C, PTPA, APH1A, GCN1, FGF13, PGAP1, MLLT6, RCN2, ACTR10, WDTC1, EIF3B, MARK1, EEF2, CAPN1, MYEF2, ACADVL, DAAM1, ZNF598, PCDHB2, RAB35,
ARHGDIA, ZNF195, CIC, PAK3, EML3, RPL23AP42, PPP1R9B, ACIN1, HDAC1, KIDINS220, MGAT4B, ACVR2A, SEPTIN9, MARK2, LENG8, SRRM2, ATAT1, CSNK1A1, CIZ1, SLC6A15, OGFR, TRABD, DDX54, RPL7A, HDAC9,
MPPED2, STAT6, ESRRA, FER, RALY, PAFAH1B2, EFCAB6, RPS6KA4, KLHL7, FAM117B, MOB4, UBE2E3, FAM120A, OR4A41P, PRKACA, RSPRY1, TMEM237, ATAD3A, XKR6, SCRIB, ZNF883, GATAD2A, BEX4, CTDSP1, TCEAL8,
DGKZ, ST8SIA2, IFT81, ELOVL6, ZNF43, HNRNPUL2-BSCL2, ARFGAP1, KLF16, GNAI2, ESYT2, FKBP3, MAZ, MAPK8, SGCB, ATXN2L, SRP14, KIAA0408, NLGN1, ERGIC1, RPL29, INO80E, IGDCC4, NFE2L1, DCX, SGCE,
DLST, KMT2B, REEP1, NOVA1, NUP210, GSK3A, IRAK1, RPL39P29, FAM110B, MAGED4B, TIA1, SF3A1, RPS9, CCSER1, ZNF737, ARF3, MARCKS, ATRX, GRIA4, RANBP17, SH3BP5L, AASDHPPT, RPL28, KIAA2013, GPRASP3,
CLCN7, CAPN15, MAGI2, RPS2, SUMO1, SKI, MYH9, LRRC4C, VARS1, ZNF787, PGAP6, PPP1R12C, KLHL9, TMC6, PRR12, ZNF738, SSTR2, LAMTOR3, SUPT6H, CPSF7, RPL18, LRP10, ADD2, KATNBL1, TUSC3

Transcription factor: HDX (highly divergent homeobox)
